# THAP11 (THAP domain containing 11)

Organism: Homo sapiens
Source: ChEA3 tissue library, fibroblast
Content: genes co-expressed with the factor in samples of this tissue

Co-expressed genes (300):
XPO6P1, IMPDH1P4, RP1-37N7.5, OR2L6P, IGKV1D-43, RP11-498M14.1, RP11-1H8.6, RP4-560B9.5, OR52E1, INS, ARL2BPP3, MTCO1P35, IGLV4-69, OR11H6, SLC34A3, GCG, OR2A4, GKN2, AC009263.2, CROCC2, ATP5F1AP7, ADAMTS20, RPS10P3, AC002310.10, CTLA4,
CH17-39B16.5, DASS-23B5.1, RP5-837J1.1, LRRC45, AC115617.2, ELOBP1, FOXB2, FOLH1B, REXO1L6P, AKAP17A, NCOR1P1, IGLC1, RP11-632C17__A.1, AC129492.1, RP11-298C3.2, CAPN8, SERTM1, IGHV3-33, CSTF2T, CAMSAP1, RPL23AP46, MAZ, SCN4A, KLHDC3, NSFP1,
ACTG1P19, ABHD8, RP11-120J4.1, DEF6, MUC5AC, AC108039.1, SCO2, FOLH1, AC127070.1, FAM53B, CTD-2651B20.4, GPD1L, NCDN, RPL7P17, RP11-17M15.2, CTD-3138B18.4, SKOR2, RPL29P11, RP11-438J1.1, AL021546.6, SCAP, RBM38, ISOC2, ESRRA, DUS3L,
KIF1C, LRRC77P, CYP11A1, LRRC63, BCAT2, EEF1B2P6, RP11-423H2.1, PDXP, ARHGEF18, FGD1, RPL34P27, IRF2BP1, VAC14, EDC4, CDC34, SLITRK3, FGF11, FOXO4, PRMT1, SIAH1, AKAP8L, ROGDI, GET3, ZNF282, IGHM,
AC090804.1, MTCH1, BSG, UBB, ADISSP, RNF10, CHCHD2, RPL18, MAF1, PIN1, EHMT2, CYC1, ATP6V0E2, MTRNR2L5, PATZ1, C3orf18, HDAC11, NUBP2, SGTA, EIF4H, EEF2, FARSA, YARS1, TRAP1, DVL2,
IMP3, NR2F6, RP11-113A11.1, VPS18, KEAP1, SNRPB, ZNF324, SP8, ACTBP9, TRIM28, FKBP8, AAMP, POLG, CTBP1, MRPL4, PPP2R1A, STRN4, ACO2, PPP1R3F, POR, MRPS34, RP11-777B9.5, TTLL12, ZNF205, RPSAP12,
SEPTIN3, ZSWIM9, DHX30, PES1, DDX49, ADRM1, XRCC6, LONP1, FBXL19, IGLC3, MAGEF1, RNF167, PPFIA3, TIMCCP1, WDR18, ADAM5, LZTS2, CKB, APBB1, TRIR, DDX23, FAM171A2, NFKBIL1, GPS1, COX8A,
GRK2, VPS51, DIPK1B, ARRB2, PPP1CA, RPSAP46, PHLPP1, FKBP4, BEGAIN, ZFTRAF1, GTPBP1, SBF1, CLPP, MACROD1, EIF3G, CD300E, EVA1B, EEF1B2P2, RNY4P13, PPP4C, FCGBP, ALKBH5, COPE, AEN, TEAD4,
PKN1, MUC15, CELSR3, HNRNPC, RPS15, PRPF31, ILRUN, MLST8, PODXL2, AARS1, SRGAP2D, HACL2, ATP5F1B, RP4-791C19.1, BABAM1, GUCD1, REPIN1, ZC3H3, PSMD3, PAGR1, ARMC6, CEBPA, SLFN11, TBL3, PWWP2B,
RELL2, HDHD5, USP19, CHLSN, C10orf53, RBM42, ENTPD6, MAD1L1, PGLS, HAUS4, TEDC2, RPS4XP21, CYFIP2, NDOR1, FAAH, TMUB1, CENPB, MAPK8IP1, CCT7, THOC3, FAU, EIF4A3, ZBTB45, HPS6, CDK16,
PITPNM1, TRAK2, ENO2, ZNF787, ARF5, STUB1, BAG6, WRNIP1, SMIM10L2B, EIF4EBP1, SLC3A2, DOHH, GIGYF1, RPL7P5, C1QBP, RPL5P9, EWSR1, SCAMP5, MIF, STMN3, UPF1, POLRMT, DVL1, PPP1R26, GUK1,
LYPLA2, KDM1A, RNF5, LRRC37A4P, GOLGA2P7, CRKL, ENHO, PELP1, RUVBL2, SLC22A17, SMARCB1, TKT, ADGRL1, BUD13, TLE1, IMPDH2, UBC, CLUH, SCAND1, ARL6IP4, RPS5, MED24, PFKL, MLF2, DGCR2
